metalloendopeptidase activity (GO:0004222)
Caenorhabditis elegans, WormEnrichr library GO Molecular Function AutoRIF

Set type: genes linked to the term through PubMed papers that mention both

Genes (12):
alfa-1, gon-1, pat-3, adt-2, die-1, gale-1, unc-40, fbl-1, madd-4, emb-9, dbl-1, dpy-31
